# MEF2B (myocyte enhancer factor 2B)

Organism: Homo sapiens
Source: ChEA3, ReMap ChIP-seq library
Content: genes near the strongest ChIP-seq peaks of the factor, merged over experiments

Putative targets (1454):
LINC01991, MIR4513, CSK, IRAG2, LINC01353, GCSAM, LINC02909, BTG2-DT, BTG2, BLNK, CD22, ITPKB-IT1, MIR6774, MIR567, SELPLG, LAPTM5, FCRLA, CHIT1, ITPKB-AS1, ITGB1-DT, IRF8, LINC01627, RNU2-6P, FCRLB, MIR4437,
LMAN1L, JCHAIN, BCL7A, MIR4708, RNU6-487P, CCM2, BFSP2-AS1, LINC01058, DNTT, LINC02362, RNU6-1224P, LINC02265, ARHGAP17, MIR4420, RNU6-535P, LINC02132, SNHG15, RHOH, LINC02332, TOR4A, UTP3, RNU7-169P, CCR6, SNORA9, TRAC,
P2RY12, PNOC, TRAJ1, PIK3AP1, TRAJ2, TRAJ3, LRRK1, TRAJ4, MYBL1, RNU5F-1, RNU6-735P, TRAJ5, IGLC7, TRAJ10, TRAJ9, TRAJ7, TRAJ6, PDE4D, MDS2, TRAJ11, RNU4-47P, TRAJ12, IGLJ7, BCAS4, CD53,
TRAJ13, RNU5D-1, HMCES, TRAJ14, DLEU1-AS1, RGS13, MSH6, TRAJ16, STK17B, TMEM161A, DNMT1, S1PR2, BEND3, TRAJ17, TMEM131L, RN7SL303P, IGLJ6, MIR4322, FAM174B, MYO1G, SMAD3, TRAJ18, ACY3, TRAJ19, MIR4505,
TRAJ20, TRAJ21, CLMB, MAG, MRPL4, IKZF3, ABCA1, QRSL1, CD180, RTN4IP1, SEL1L3, SNORA37, TRAJ22, RNA5SP95, ZPBP2, SLCO3A1, APBB1IP, RNU6-139P, IGLJ5, MIR6826, KLF12, ZNF608, NUP160, MEF2B, SMIM20,
TRAJ23, ADRB2, CCDC69, MBD2, TRAJ24, KLHL6, MIR6088, GPR18, IFNLR1, TNFRSF13B, CLECL1, GM2A, LINC02090, UBE2J1, LINC02901, FCRL1, TRAJ25, TNFRSF17, SORL1, TRAJ26, IGLJ4, KLHL6-AS1, PMAIP1, MIR5196, RNU6-677P,
RN7SL466P, RNA5SP302, MDH1, SERINC4, MIR548H2, SSBP2, KIF2C, ZBP1, RNU6-1274P, RHOBTB2, RAB30, TRAJ27, MIR1302-7, RAB30-DT, MIR4325, EVI2B, SPEN, TBX10, MS4A1, AFF2-IT1, FOSB, LINC01298, TRAJ28, DUSP6, CAMK1,
RNU7-79P, HYPK, LINC00589, LINC02099, CYBB, NADK2, RNU6-68P, SNORA70E, MS4A12, RN7SL499P, PAG1, LY86, SLC2A5, GNG7, LINC00870, MIR1282, RNU6ATAC9P, IGLC3, GLYATL1B, TTLL11, RNU6-520P, MIR4457, PHF19, TRAJ29, KLHL14,
HTRA4, RNU2-52P, LINC02397, KLF2, RN7SKP165, ODF1, RNA5SP277, RN7SL756P, RFTN1, LINC00841, TRAJ30, IL40, IGLJ3, MYBPC2, NELFB, STX7, RNU6-784P, LINC01852, CD69, MIR6810, RNF144B, LINC01806, RNU6-1299P, PHLDB2, JARID2-AS1,
MIR4285, IGKC, LRIG1, MIR200CHG, RUFY3, TRAJ31, TNFSF8, JARID2, LINC-PINT, RNU6-790P, MKLN1, MIR200C, MIR4323, LRRC2-AS1, LINC02902, PCDHGC5, DGKD, MIR141, INPP5D, MIR7706, AKAP13, DTX1, CYP2W1, RNU6-1331P, EVI2A,
STPG3-AS1, E2F5, TMEM131, SPIB, TRAJ32, RNU7-4P, ARPC4, RNU6-230P, IFNAR1, LAMP3, RN7SKP125, FERMT3, CD38, RIPOR1, PANDAR, LOXL2, TRAJ33, TADA3, IGKJ5, ARPC4-TTLL3, CDKN1A, RN7SL116P, ANKRD33B-AS1, UHRF2, ICAM1,
IGKJ4, IGLC2, EPN2-AS1, PSMA6, SLAMF6, SMAD1-AS2, SPO11, SCARNA12, NPIPB2, IGKJ3, SNX29, RCSD1, TRAJ34, SMIM30, MALT1, MND1, IGKJ2, TBL1XR1, RNU6-291P, NFX1, SNX22, TRAF1, WEE1, ZNF791, RICTOR,
IGKJ1, RNA5SP69, TCF3, TOP1, RGS8, CPLX3, RNA5SP160, CD79B, TSC1, CYP1A2, TNFSF9, MDM4, MFAP5, TCF4-AS1, TRAJ35, QSOX2, LINC02137, MIR548AA2, DENND3, LINC02354, FFAR1, IGLJ2, RNU7-11P, IZUMO4, RNA5SP158,
TRAJ36, GFI1B, RNU6-494P, MATN1, MOB3A, MIR548AW, TARS2, STPG3, TRAJ37, AFF1, MIR339, DMTF1, ERCC1, BACH2, MIR4464, PHB2, KLRD1, TRAJ38, MCTP2, EMG1, TMEM272, LINC00886, HDAC5, TRAJ39, LINC01247,
NUDT8, SNN, RN7SL329P, RGCC, RN7SL328P, ITGB1, CIITA, LINC01754, BORCS5, LOH12CR2, ALDH3B2, TRAJ40, KCNC3, MIR597, HDAC7, CFAP418-AS1, PTPN6, ANKRD33B, PARP1, TRAJ41, FCRL5, SLC15A4, SETDB2, TRAJ42, CD2BP2,
CAB39L, LYPLAL1-DT, ATP6V1G1, TRAJ43, RNU1-32P, LYPLAL1, RN7SL632P, OMG, RAPGEF5, LINC01303, TRAJ44, MGAT3, CKS2, ZNF710-AS1, IFNG-AS1, HNRNPLL, TRAJ45, RPAP3, MIR4762, TRAJ46, COX19, S1PR1, RNU1-103P, TRAJ47, IGSF6,
RNU6-196P, MIR548S, MIR6881, AANAT, MIR4487, UBE2O, MYCBP2, RNU6-1005P, DNAJB2, TMC6, TRAJ48, MYO3B, RNU7-1, MIR3153, PCDHGC4, STAP1, PLAGL2, TRAJ49, TEX44, POFUT1, TIMD4, GRHPR, DENND2D, RABAC1, SIPA1L3,
TUBA4A, TFIP11, LIMK1, MIR378F, ST8SIA4, RN7SL592P, TRAJ50, MANSC1, PRDM15, TMSB4X, SH2B2, DHRS12, C12orf57, BRI3BP, WDR87, TMC8, LINC00426, IGLC1, LINC01585, SMIM14, GPRIN3, FALEC, ECM1, NADK2-AS1, MIR4526,
SIAH2, SIAH2-AS1, RCOR1, RHEB, PNRC2, PLEKHF2, LINC02255, CHRNA9, TRIM38, MIR21, FOXN3-AS1, MIR612, NR1H2, LINC00427, MIR7846, TNFRSF1B, DMXL1, SRSF10, TRAJ52, CIMIP2A, SLC39A13, ZBTB20-AS5, CLINT1, LINC-ROR, DNMBP,
MIR3161, ARID5B, PPIB, ARID3A, SENCR, FSD2, PPP5C, CHI3L2, SYVN1, FAM111B, ID3, IGLJ1, KLHL24, AMN1, MFAP1, TTF1, MEF2A, PEBP4, TBC1D22A, IKZF1, ELL3, MIDEAS, RNU6-534P, GABARAPL1, IDH2,
CD3E, CXCR4, LINC00690, NAPSA, RN7SL863P, IDH2-DT, NRARP, PPM1N, MIR4432, KLF6, MIR6751, CD83, SERF2, NUDT22, CNR2, SNORD17, WHAMM, NUDT5, ACO2, RNA5SP233, ZFP36L2, PHF5A, TRAJ54, CDC123, TRAJ53,
HMGB1, TRPT1, SMAD1-AS1, USPL1, RN7SL435P, RAPGEF1, LINC01126, RASSF6, CSHL1, GH1, KISS1R, NEAT1, TRAJ56, SMAD1, GPR137B, CCDC73, TRAJ57, NLRC3, EHD4, STIM2, SERPINA11, TERT, TRAJ58, DHX37, PLA2G4E-AS1,
UCP2, MIR4257, METTL25, LINC01970, TMEM163, LHX3, RHBDF2, NR3C1, DEF8, TOMM40, LRRC14B, LEKR1, CLEC2D, LINC00862, TRAJ59, KASH5, ZNF19, CCDC59, SP2, MIR6076, HMGA1, R3HDM4, TMT1A, H2BC5, TRAJ61,
LMO2, RNU6-450P, LINC02391, ACBD3-AS1, RN7SL473P, SECISBP2, GLCCI1, HAMP, ADAMTSL4, MALAT1, MIR365A, CTTN, YARS1, RNU2-23P, PNRC1, TAT-AS1, NIPA2, FAM194C, RNU6ATAC37P, RAPGEF6, H1-4, SHOC2, RNU6-1061P, SNORA80B, CCDC88A,
RN7SL211P, WDR76, CUEDC1, SOS1, TSLIG1, MACO1, ST7L, BBIP1, TEX41, MAPK13, RNASEH2B, IRS1, CD74, TAL2, RBBP4, LZTS2, CAP1, RNA5SP425, NR4A3, RAC2, CD37, PLD4, RNASEH2B-AS1, HTR3A, MIR1208,
OGG1, E2F2, GABARAPL2, LINC01679, S100PBP, ABHD3, RHCE, LINC02363, HRK, PDE4A, MIB1, RTN2, ZNF732, CCDC17, RN7SKP106, DIRAS1, SYNE2, PPCDC, IGLV11-55, TMEM138, MATN1-AS1, NLRP11, SAP30BP, ODC1, RECQL5,
AP3D1, TRDV3, EEF1A1, LINC01483, SLC35H1, CYB561A3, RN7SL600P, SNORA3B, RNA5SP368, CAPZA1, MIR548J, MIR4738, RNU2-60P, ATP10D, SLC38A2, UNK, DOT1L, FAU, NLRP4, MADD, MFRP, FAM167A, CYRIA, MIR6835, SLC9C1,
IGLV6-57, MRPL49, CFAP77, TEAD2, SYNGR2, RNU6-820P, IGLV4-60, SNTB1, NFYC-AS1, XYLT1, DKKL1, BCL6, FAM43A, PEX13, LINC02245, CDC37, MIR193B, RIMKLB, NDUFAF8, H3-3B, NFYC, RN7SL288P, DLEU2, RNU6-418P, FAABTP,
TEPSIN, GIT2, FNDC3A, CATIP, SERPINA9, SNORA3A, UGT8, LINC01968, MRPL36, CD86, NDUFS6, ERP44, CENPC, MYBPHL, RNU7-116P, TRAK1, TAOK3, KDM1A, LINC02694, LINC00487, ETS1, ENTPD4, TPCN1, PIGP, DRC10,
TTC3, ACTR3, MTG1, INVS, SBF1, ITGA4, PUS1, BCAN, TFEB, BRWD1, STIP1, ATF7, KIF3B, MIR28, ANKRD13A, IL21R, TRDC, MIR550A1, QTMAN, LRP10, TXNDC11, H1-10-AS1, FFAR3, RNU6-761P, C8orf44,
SGK3, ADA, RGS1, BTG1, DNAJC10, VCPIP1, TOB2, RNU6-9, DNAJC4, RNA5SP496, EIF2AK3, RNU6-588P, MED16, MIXL1, IGLV10-54, PUS10, RNY4P25, RN7SKP50, RITA1, DDX54, TLR10, NPTX2, CATIP-AS2, RPL27A, LINC01644,
GYPC, MIR193BHG, SLC16A4, MGME1, ZNRF2, TRDJ3, RN7SL546P, NTNG1, LINC02412, LINC02390, CD81-AS1, SNX5, PAPOLA, DAPP1, EID2, SETX, BRWD1-AS1, OTUD4, IGLL5, UBE2N, RNU7-8P, ZFP36L1, BLK, RFC2, H1-10,
RNA5SP40, MGAT3-AS1, NR4A1, NKILA, NUGGC, MDM2, RNU6-745P, ZC3H12D, TTC9, DNM2, RN7SL68P, RNA5SP208, TRDJ2, UQCRHL, MIR638, C11orf24, ADAMTSL4-AS1, APCDD1, UBASH3B, BMF-AS1, RNU6-60P, MAPKAPK2, LINC01605, TRDJ4, PDCD4,
BYSL, RN7SKP9, MED20, ZNHIT2, MIR1825, RNU6-497P, NSMCE1, LINC01883, MTX3, PDCD4-AS1, THBS4, RN7SL387P, GASAL1, TUT7, PRPSAP1, TEX46, LINC02526, ILDR1, MS4A13, IGLV8-61, MBNL1, MIR142, CD81, GNPDA1, ZNF395,
SLC6A16, KIAA0040, BRWD1-AS2, SEMA4A, AGRP, IL10RA, RN7SKP273, MIR4432HG, SPATA12, JAZF1-AS1, TLR7, SNORD13E, TMEM40, JAZF1, KCNN3, TSPOAP1, PSMC3, VASP, FYTTD1, CA6, OCIAD1, COTL1, USP7, RNU6-131P, REM2,
CTBP1-AS, RNU6-812P, RAB44, RNU6-827P, FERRY3, RAD51AP1, DYRK4, VPREB1, SUDS3, MIR5571, RN7SL336P, HEMGN, RNU6-180P, RN7SL153P, ATP6V1E2, UVRAG, LINC01619, TUBA4B, TRDJ1, TLN1, CREB3, LINC01484, IFNGR1, MIR3150BHG, KLHL36,
PMEPA1, SEC62, TRDD3, FCRL2, MIR6853, COPG1, MIR4736, PAOX, MIR3150B, TBC1D10B, GPR82, SMCR5, USP2, BHLHA15, VCL, SPON2, USP2-AS1, RNU6-618P, ADAM19, SGPP1, TUBB3, FOXO1, RNU6-1261P, LRRK2, MIR4491,
MMD, MBNL1-AS1, EID2B, CEP350, POLG2, GPR146, RELB, TBCC, TMEM231, MRPL43, RNU6-892P, SERTAD4BP, RHOQ, MYL11, PIK3IP1, MCL1, EZR-AS1, PIK3IP1-DT, CXCR5, TWNK, C1QTNF5, BICRAL, RNU6-527P, RN7SL341P, USP6NL,
TUBB4B, RNU6-563P, NEK9, CRMP1, DHRS9, FGD6, EZR, DIPK1A, RNU6-390P, PEX26, SLC47A1, ADM2, RBM38, NPPA-AS1, LINC02134, ZSCAN20, RN7SL75P, VEZT, XBP1, RNA5SP91, RNU7-21P, RNU6-74P, TASL, NEK6, SYT12,
LIMD1, KBTBD8, MAP1LC3B2, VEGFB, MIR153-1, PIK3C2B, TSPOAP1-AS1, RNU2-65P, MYL12A, SMIM29, ENDOU, PLVAP, ITPKB, LINC01485, LINC01686, DUSP12, TAT, TTLL3, SUB1, LINC01004, SH3KBP1, RNU7-70P, SUCLG2-DT, RNU6-101P, BMF,
SUCLG2, MIR1181, KATNAL1, MIR4750, TMED10, ATP6V0D1, OR2A4, RDUR, KMT2E, C3orf52, KMT2E-AS1, ELP3, MIR4680, RAI1-AS1, NPPA, ID4, CYTH4, IGLV2-23, PRDM2, TRDD1, TRDD2, OLR1, TMEM52B, SHCBP1, BABAM1,
BMI1, RNU6-192P, ZFAND4, RN7SKP2, MYL4, RNU6-1165P, GDI2, RNA5SP218, EEIG1, NES, C1orf220, GLRX, FCRL4, LINC00158, MIR3158-1, SCIMP, RNU6-710P, ZNF318, MIR4308, MIR4529, LTBP1, PRKCB, RNU6-117P, MIR4511, SPAG6,
UBAC2, SRC, HAS1, PLCL2, KCNJ11, UBAC2-AS1, EHD3, PPP1R13L, MYL12B, FLI1, SNRPD2, H3C12, H2AC17, QPCTL, POLR1G, MIR5187, SLX4, H2BC17, CAPN14, DNASE1, NLK, RN7SL820P, TMEM127, CYP11A1, COLCA1,
FOXO3, UCP3, POGZ, CIAO1, H2BC6, ATOSA, TOMM40L, RN7SL174P, ADK, HERPUD1, RNA5SP489, ISG20, MIR4422HG, AP3M1, ZNF860, UTP6, RN7SKP260, THY1, SMG6-IT1, MIR6738, LSM14B, TGFBR2, CUX1, CFL2, RN7SL449P,
LINC02130, PTP4A2, DIAPH1, C1S, ST8SIA5, PCDHGC3, IGLV3-22, NCOA7-AS1, ORAI2, MIR3064, CHML, LINC01664, COMMD3-BMI1, GBA2, SAMD7, TMEM121B, APOE, RGP1, APOA2, MIR1284, PTPN1, IGLV3-25, ZC3H7A, RNU6-178P, ECHS1,
PRM1, CRIPTO, SUPT4H1, SPDYC, MIR320D1, USP24, TM7SF2, COMMD3, LANCL1, CPS1, DYRK3, NCK1, MIR5047, NCK1-DT, ST3GAL2, AKT1S1, CLDN23, TSSC4, PNKP, RNU6-491P, SHISAL2A, UBE2G1, GALK1, MIR548C, ST14,
LINC02324, TBC1D17, LINC02213, PXK, SIK2, MIR1207, CD1C, DAD1, OTUD1, POU2AF3, MC1R, RN7SL183P, AMN, DENND4A, DDB1, LINC00844, GTPBP3, SLAMF1, RNU6-1262P, ZBED5-AS1, LINC01812, TRIM66, C19orf38, MIOX, LINC01260,
TMBIM6, ANO8, LINC02421, MIR7845, RNU6-1110P, DYNC2I2, FAM204A, CCNB1IP1, SAE1, AFF2, LSM8, FNBP4, KMO, IL12RB1, C15orf62, RNU6-970P, LY86-AS1, TMED1, ELK3, POLD1, INPPL1, PTCD2, PIK3CG, PSMA7, ITPR1,
CLPTM1L, ZC3H4, HAPSTR1, SYNCRIP, UMODL1-AS1, USP13, ITPR1-DT, FOXP1-IT1, GABRR2, DAZAP1, FMO4, SS18L1, ADORA2A, MAD2L1BP, PLXNC1, ZACN, ITGB2, PEA15, LINC02179, ZBED5, PPP1R15A, LINC02576, RIC1, NCOA7, LINC00582,
MRPS27, TUBB4A, IGKV4-1, ZNF827, NKX6-3, KLF7, SAILR, MIR4422, COG4, GTPBP2, SCOC, LCK, CDV3, RASGRP2, CD28, INSC, FMNL3, LSG1, RNU6-1081P, SF3B3, ZNF296, HSDL2, MIR3944, BCR, KLHL5,
PLEC, GTF2A1, MIR3922, RNY1P5, RNA5SP152, LINC01890, SRP68, MARCKSL1, MAST3, ZNF70, IGLV3-21, RNU7-26P, CEPT1, GRB7, LINC01953, RNU4-38P, LPP-AS1, SYK, ARHGEF3-AS1, RNU7-45P, CFLAR, UBC, MIR5188, UQCC6, MTMR12,
ZNF614, MIR3175, TCTN1, XKR6, MSMP, DENND1B, HAPLN2, KLHDC4, L3MBTL2, TDG, ANKLE1, RNU6-378P, IER5, DRAM2, PYGB, THRIL, RNU6-1300P, JDP2, USP3-AS1, ANP32B, N4BP3, LPCAT1, ATP2A3, MIR4276, LHFPL3-AS2,
CAPNS1, RNA5SP90, ARPC2, VPREB3, IGLL1, RNU2-61P, ERLN, SGSM3, MIR181A1HG, MTPN, FCER1G, RNU4-24P, XKR3, PDXK, RN7SL834P, C4orf50, USHBP1, LINC01762, MIR5092, PLEKHH3, UBALD2, RN7SL42P, FARP2, ATP5ME, MIR7843,
MCM8-AS1, RN7SL498P, DCK, HS1BP3-IT1, CHD2, MIR3652, RAE1, RNU6-518P, CRLS1, RNU6-172P, TMEM243, HSP90B1, RN7SL635P, IGLV3-1, ZNF490, ADGRG5, COMMD8, HIP1, LINC01075, REEP5, PHF6, IL4R, HDIP1, TCP10L2, LINC00449,
LINC01232, MIR33A, C2CD4D, ALPK2, CD46, SWAP70, EPOR, SMC3, POLD4, PTTG2, CORO1A, MYL5, HROB, ZBTB7B, PLIN3, MIAT, CNTNAP1, MAP3K1, PHF20L1, GRPR, ANKRD30BL, C5orf15, LINC01487, POMGNT2, RN7SL774P,
TM9SF2, OLMALINC, BLOC1S5-TXNDC5, MRPL34, CHST12, GALR2, MYB, TSC22D2, ANXA4, TXLNB, BLOC1S5, MIR320C1, FBXO48, MIR5191, RHEX, MAML3, CHKA, CSNK1D, MIR4645, DGAT2L6, RNU6-40P, SEPTIN6, CLASRP, H4C13, RNU11-6P,
ATP8A1, ADAP1, AKNA, CSF2RB, RPS19BP1, GEMIN7, LINC01888, COX4I1, MIR9-2, NR4A2, RNU6-430P, MARK4, SPHK1, FAM167B, APLF, EDEM1, RN7SKP230, ZFP36, CD7, ADPRHL1, AMFR, GGA2, CHMP5, MPEG1, ANKRD40CL,
SERTAD2, RNU7-180P, LINC01802, SERPINB9P1, SAMD15, HIVEP2, MYOZ2, DCUN1D3, GRK2, P2RY10, PCDH9-AS4, ERI2, RNF26, RNU6-1194P, FCMR, SNTA1, LINC01640, H3C11, WSPAR, SNORD90, MPHOSPH9, KDM5D, SMKR1, RNU6-946P, BAG1,
GLB1L, PLEKHA4, CNOT6L, RN7SL28P
